microRNA set: positive regulation of cytokine production involved in inflammatory response (GO:1900017)
Species: Mus musculus
Database: miEAA, GO Annotations mature

microRNAs (2):
mmu-miR-21a-5p mmu-miR-17-5p
